# DOBUTAMINE

Organism: Homo sapiens
Source: Probes & Drugs

Targets (51):
- ADORA3 (adenosine A3 receptor): biochemical pActivity 4.64
- ADRA1A (adrenoceptor alpha 1A): biochemical pActivity 6.87; cellular pActivity 8.27
- ADRA1B (adrenoceptor alpha 1B): biochemical pActivity 6.6
- ADRA1D (adrenoceptor alpha 1D): cellular pActivity 7.1
- ADRA2A (adrenoceptor alpha 2A): biochemical pActivity 4.96
- ADRA2B (adrenoceptor alpha 2B): biochemical pActivity 5.21; cellular pActivity 5.7
- ADRA2C (adrenoceptor alpha 2C): biochemical pActivity 6.1
- ADRB1 (adrenoceptor beta 1): agonist, partial agonist; biochemical pActivity 5.5; cellular pActivity 5.83; drug target
- ADRB2 (adrenoceptor beta 2): agonist; biochemical pActivity 5.29; cellular pActivity 5.9
- ALOX15 (arachidonate 15-lipoxygenase): biochemical pActivity 6.22
- CA1 (carbonic anhydrase 1): biochemical pActivity 5.72
- CA12 (carbonic anhydrase 12): biochemical pActivity 5.36
- CA13 (carbonic anhydrase 13): biochemical pActivity 5.02
- CA14 (carbonic anhydrase 14): biochemical pActivity 4.92
- CA15: biochemical pActivity 6.41
- CA2 (carbonic anhydrase 2): biochemical pActivity 6.32
- CA3 (carbonic anhydrase 3): biochemical pActivity 5.13
- CA4 (carbonic anhydrase 4): biochemical pActivity 5.05
- CA5A (carbonic anhydrase 5A): biochemical pActivity 6.14
- CA5B (carbonic anhydrase 5B): biochemical pActivity 6.05
- CA6 (carbonic anhydrase 6): biochemical pActivity 5.02
- CA7 (carbonic anhydrase 7): biochemical pActivity 5.37
- CA9 (carbonic anhydrase 9): biochemical pActivity 5.01
- DRD1 (dopamine receptor D1): cellular pActivity 4.89
- DRD2 (dopamine receptor D2): biochemical pActivity 5.09
- DRD3 (dopamine receptor D3): biochemical pActivity 6.14; cellular pActivity 5.54
- DRD4 (dopamine receptor D4): biochemical pActivity 5.62
- EGFR (epidermal growth factor receptor): cellular pActivity 5.26
- ESR1 (estrogen receptor 1): agonist
- FFP: biochemical pActivity 4.97
- FYN (FYN proto-oncogene, Src family tyrosine kinase): cellular pActivity 5.4
- GMNN (geminin DNA replication inhibitor): biochemical pActivity 4.65
- HTR2A (5-hydroxytryptamine receptor 2A): biochemical pActivity 5.22
- HTR3A (5-hydroxytryptamine receptor 3A): biochemical pActivity 4.57
- HTT (huntingtin): biochemical pActivity 4.45
- KCNH2 (potassium voltage-gated channel subfamily H member 2): biochemical pActivity 4.69
- KDM4E (lysine demethylase 4E): biochemical pActivity 4.6
- LCK (LCK proto-oncogene, Src family tyrosine kinase): cellular pActivity 5.26
- LMNA (lamin A/C): biochemical pActivity 4.45
- MAPK1 (mitogen-activated protein kinase 1): biochemical pActivity 4.8
- MAPT (microtubule associated protein tau): biochemical pActivity 5.4
- OPRK1 (opioid receptor kappa 1): biochemical pActivity 5.16
- OPRM1 (opioid receptor mu 1): biochemical pActivity 5.77
- PMP22 (peripheral myelin protein 22): biochemical pActivity 4.22
- PTGS1 (prostaglandin-endoperoxide synthase 1): biochemical pActivity 5.28
- PTGS2 (prostaglandin-endoperoxide synthase 2): biochemical pActivity 5.63
- SIGMAR1 (sigma receptor chaperone 1): cellular pActivity 5.79
- SLC22A1 (solute carrier family 22 member 1): cellular pActivity 5.38
- SLC6A2 (solute carrier family 6 member 2): biochemical pActivity 5.76; cellular pActivity 6.42
- SLC6A3 (solute carrier family 6 member 3): biochemical pActivity 6.05; cellular pActivity 6.86
- SLC6A4 (solute carrier family 6 member 4): cellular pActivity 5.86
